Organism: Homo sapiens
Source: miEAA, GO Annotations indirect mature

microRNAs (46):
- hsa-miR-548s
- hsa-miR-4731-5p
- hsa-miR-500a-3p
- hsa-miR-5590-3p
- hsa-miR-3130-3p
- hsa-miR-223-5p
- hsa-miR-5589-5p
- hsa-miR-150-5p
- hsa-miR-16-5p
- hsa-miR-3190-5p
- hsa-miR-764
- hsa-miR-101-5p
- hsa-miR-3926
- hsa-miR-3934-5p
- hsa-miR-6778-3p
- hsa-miR-320a-3p
- hsa-miR-4429
- hsa-miR-5089-5p
- hsa-miR-155-5p
- hsa-miR-1224-3p
- hsa-miR-3065-5p
- hsa-miR-3692-5p
- hsa-miR-7-2-3p
- hsa-miR-3133
- hsa-miR-340-5p
- hsa-miR-568
- hsa-miR-320c
- hsa-miR-511-3p
- hsa-miR-142-5p
- hsa-miR-186-5p
- hsa-miR-7-1-3p
- hsa-miR-6790-3p
- hsa-miR-640
- hsa-miR-6506-5p
- hsa-miR-619-5p
- hsa-miR-6821-3p
- hsa-miR-548av-3p
- hsa-miR-320b
- hsa-miR-501-5p
- hsa-miR-6804-3p
- hsa-miR-186-3p
- hsa-miR-320d
- hsa-miR-500a-5p
- hsa-miR-125a-3p
- hsa-miR-6765-3p
- hsa-miR-378a-5p

microRNA set: positive regulation of glucagon secretion (GO:0070094)
